Organism: Rattus norvegicus
Source: Gene Ontology annotations
Aspect: biological process
Evidence codes: IBA biological aspect of ancestor; IEA electronic annotation; ISO sequence orthology; ISS sequence or structural similarity

Genes annotated directly (3):
- Brip1 (BRCA1 interacting DNA helicase 1): acts upstream of or within, ISO | involved in, IBA
- Fancd2 (FA complementation group D2): involved in, IBA
- Morc2b (microrchidia 2B): involved in, IEA

Genes annotated directly: involved in, ISS; ISO (4):
Prdm9, Firrm, Brca2, Fignl1

Genes annotated directly: involved in, ISO (4):
- Rad51 (RAD51 recombinase)
- Swsap1 (SWIM-type zinc finger 7 associated protein 1)
- Zcwpw1 (zinc finger CW-type and PWWP domain containing 1)
- Zswim7 (zinc finger, SWIM-type containing 7)

Genes annotated directly: involved in, IEA; ISO (4):
Brme1 Dmc1 Hsf2bp Spidr

Genes annotated directly: acts upstream of or within, ISO (5):
- Majin (membrane anchored junction protein)
- Mcmdc2 (minichromosome maintenance domain containing 2)
- Spo11 (SPO11 initiator of meiotic double strand breaks)
- Terb1 (telomere repeat binding bouquet formation protein 1)
- Terb2 (telomere repeat binding bouquet formation protein 2)

GO term: double-strand break repair involved in meiotic recombination
The repair of double-strand breaks in DNA via homologous and nonhomologous mechanisms to reform a continuous DNA helix that contributes to reciprocal meiotic recombination.
Identifier: GO:1990918
Parent terms: is a double-strand break repair; is a meiotic cell cycle process; part of reciprocal meiotic recombination
